ETV1 (ETS variant transcription factor 1) (part 2 of 4)
Homo sapiens, UniBind robust binding sites

Method: ChIP-seq peaks with a well-placed motif match, within 1000 bases of a transcription start site; from most of the collection's experiments

Genes with a site, most supported first, continued:
EPS15-AS1, EPS15, OSBPL9, RAB3B, KTI12, AL445685.1, ENSG00000285839, BTF3L4, RPL9P12, CC2D1B, AL513218.2, ORC1, PRPF38A, ZYG11A, SCP2, LRP8, YIPF1, IFT25, LRRC42, TCEANC2, TMEM59, FAM151A, TTC4, PARS2, DHCR24,
ENSG00000233203, AC096536.2, MIR4422HG, OMA1, AL035411.3, LINC02777, FGGY, HSD52, HOOK1, NFIA, PATJ, ENSG00000271200, DOCK7, DOCK7-DT, ATG4C, LINC00466, ALG6, PGM1, ROR1, RPL19P3, CACHD1, JAK1, ENSG00000231622, DNAJC6, ENSG00000290094,
SLC35D1, ENSG00000238139, GADD45A, GNG12, LRRC40, SRSF11, ZRANB2, ZRANB2-DT, AL513166.1, RABGGTB, SNORD45C, PTGFR, ADGRL2, PRKACB, ENSG00000271576, SAMD13, RPF1, CTBS, ENSG00000284882, SYDE2, C1orf52, BCL10, ENSG00000223653, AC092807.3, AC092807.1,
SH3GLB1, CLCA4-AS1, SELENOF, PKN2, PKN2-AS1, ENSG00000241975, GTF2B, KYAT3, RBMXL1, LRRC8B, AL596214.1, LRRC8C, LRRC8C-DT, ENSG00000271949, LRRC8D, ENSG00000272931, AL391497.1, ZNF326, ENSG00000228175, ZNF644, EPHX4, ENSG00000289483, BTBD8, DIPK1A, ENSG00000289544,
MTF2, TMED5, CCDC18, ENSG00000224093, BCAR3, MIR760, AL049796.1, DNTTIP2, GCLM, LOC124905716, ABCD3, AC118469.2, MIR378G, SLC44A3, SLC44A3-AS1, ALG14, TLCD4, TLCD4-RWDD3, SNX7, ENSG00000280040, PALMD, FRRS1, AGL, SLC35A3, AC118553.1,
ENSG00000283761, SLC71A1, ENSG00000288826, DBT, ENSG00000230287, RTCA, ENSG00000224616, CDC14A, AC104506.1, EEIG2, HENMT1, AL160171.1, STXBP3, CFAP276, ELAPOR1, SARS1, CELSR2, SORT1, PSMA5, ATXN7L2, CYB561D1, AMIGO1, AMPD2, AL450468.2, KCNC4,
KCNC4-DT, RBM15, RBM15-AS1, LAMTOR5, LAMTOR5-AS1, KCNA2, LRIF1, AL360270.3, DENND2D, ENSG00000227179, INKA2, INKA2-AS1, LINC01750, CTTNBP2NL, TAFA3, LRIG2, LRIG2-DT, MAGI3, RSBN1, AL137856.1, TRIM33, VANGL1, SLC22A15, ATP1A1, ATP1A1-AS1,
AL136376.1, CD58, IGSF3, PTGFRN, TTF2, CD101-AS1, MAN1A2, TENT5C, TENT5C-DT, WDR3, GDAP2, HSD3B1, PHGDH, ZNF697, RNVU1-19, AC253572.2, RNVU1-15, ENSG00000290121, RNVU1-2A, RNVU1-31, POLR3C, RNF115, PIAS3, LIX1L-AS1, RBM8A,
ENSG00000280778, ENSG00000289565, POLR3GL, ANKRD34A, TXNIP, HJV, RNVU1-6, ENSG00000233396, AC239799.2, RNVU1-8, FMO5, RNVU1-7, RNVU1-21, MIR5087, ENSG00000274265, ENSG00000289614, H2BC21, OTUD7B, VPS45, ENSG00000285184, ANP32E, APH1A, C1orf54, MRPS21, PRPF3,
TARS2, SETDB1, CERS2, MINDY1, PRUNE1, C1orf56, GABPB2, PSMD4, RFX5, RFX5-AS1, SELENBP1, POGZ, SNX27, MRPL9, OAZ3, AL589765.4, AL450992.1, S100A11, ENSG00000238279, S100A16, S100A1, S100A13, CHTOP, ENSG00000271853, AL162258.2,
ILF2, SLC27A3, DENND4B, ENSG00000289935, CRTC2, CREB3L4, AL358472.3, RPS27, NUP210L, TPM3, MIR190B, HAX1, IL6R, ADAR, PMVK, AL451085.1, PYGO2, ENSG00000271380, DCST1, ADAM15, DPM3, TRIM46, KRTCAP2, RUSC1, RUSC1-AS1,
GON4L, RIT1, KHDC4, ARHGEF2, ARHGEF2-AS2, SSR2, LOC105371729, RAB25, LMNA, SEMA4A, SLC25A44, BGLAP, AL139130.1, MEF2D, ENSG00000288835, NAXE, GPATCH4, BCAN-AS2, ARHGEF11, CRPP1, ENSG00000290105, ENSG00000279430, PIGM, IGSF8, F11R,
TSTD1, ENSG00000270149, USF1, ENSG00000289121, MIR5187, MPZ, FCGR2A, ENSG00000273112, DUSP12, ATF6, ATF6-DT, OLFML2B, UHMK1, UAP1, ENSG00000259788, MGST3, TMCO1, ENSG00000224358, TADA1, MAEL, ILDR2, LINC01363, MPC2, DCAF6, GPR161,
SFT2D2, ATP1B1, CCDC181, SLC19A2, Z99572.1, SELL, VAMP4, METTL13, PIGC, PRDX6, PRDX6-AS1, AL139142.1, RABGAP1L, RABGAP1L-DT, CACYBP, LOC105371622, COP1, CRYZL2P, RASAL2, RASAL2-AS1, FAM20B, TOR3A, AXDND1, QSOX1, XPR1,
GLUL, RNASEL, RGS16, LINC01686, NPL, DHX9, ENSG00000287808, LAMC1, LAMC2, RGL1, ARPC5, ENSG00000290066, EDEM3, NIBAN1, RNF2, SWT1, TRMT1L, PTGS2, ENSG00000273129, AL691515.2, BRINP3, BRINP3-DT, GLRX2, DENND1B, NEK7,
PKP1, LAD1, AC119427.1, PHLDA3, CSRP1, CSRP1-AS1, NAV1, SHISA4, RNPEP, ELF3, ENSG00000234678, AL691482.3, ARL8A, KLHL12, ADIPOR1, SNRPE, SOX13, AL592146.2, AL592146.1, GOLT1A, ENSG00000226330, PIK3C2B, RBBP5, DSTYK, LEMD1-DT,
BLACAT1, CDK18, SLC41A1, ENSG00000286619, AVPR1B, AVPR1B-DT, IKBKE, RASSF5, DYRK3, DYRK3-AS1, MAPKAPK2, C1orf116, CD46, PLXNA2, TRAF3IP3, ENSG00000203706, HHAT, AL356310.1, LPGAT1, LPGAT1-AS1, NSL1, TATDN3, FLVCR1, FLVCR1-DT, ANGEL2,
RPS6KC1, PTPN14, SLC30A10, IARS2, RAB3GAP2, MTARC1, ENSG00000286231, HLX, HLX-AS1, ENSG00000289142, TAF1A, TAF1A-AS1, AIDA, BROX, DISP1, CAPN8, TP53BP2, ENSG00000288999, FBXO28, RNU6-1008P, NVL, CNIH4, WDR26, DNAH14, LBR,
ENSG00000234476, AC092811.1, SRP9, H3-3A, ENSG00000272562, LINC01703, ACBD3, LIN9, ENSG00000275406, ITPKB, PSEN2, ENSG00000288674, ZNF678, C1orf35, GJC2, IBA57, IBA57-DT, LOC124904535, TRIM11, AL139288.1, RNF187, ENSG00000279306, RAB4A, RAB4A-AS1, CCSAP,
ABCB10, GALNT2, ENSG00000224407, PGBD5, LOC124904544, COG2, TTC13, ARV1, FAM89A, GNPAT, FSAF1, DISC1, SIPA1L2, NTPCR, KCNK1, ENSG00000289305, SLC35F3, AL122008.1, COA6, COA6-AS1, ENSG00000289057, ENSG00000289377, LINC02971, ENSG00000258082, LINC01348,
TOMM20, SNORA14B, ARID4B, GGPS1, TBCE, LOC124904559, B3GALNT2, NID1, GPR137B, EDARADD, FH, OPN3, CHML, AL133390.1, PLD5, AKT3, ZBTB18, ENSG00000289055, ENSG00000232059, DRC8, ENSG00000272195, KIF26B, TFB2M, CNST, RPL35AP6,
ENSG00000227953, LINC02897, ENSG00000227671, ZNF672, PGBD2, DDX20P1, LARP4B, LARP4B-DT, GTPBP4, AL359878.1, WDR37, IDI1, AL731533.1, ENSG00000289882, ENSG00000229672, AL513303.1, MANCR, ENSG00000288922, LOC105376380, TASOR2, GDI2, AL596094.1, FBH1, ANKRD16, PFKFB3,
PFKFB3-AS1, SFMBT2, KIN, ATP5F1C, USP6NL, USP6NL-AS1, UPF2, DHTKD1, CAMK1D, PHYH, SEPHS1, ENSG00000289585, PRPF18, CDNF, HSPA14, MSANTD7, SUV39H2, ENSG00000272853, MINDY3, AC067747.1, HACD1, NSUN6, ARL5B, MALRD1-AS1, MIR1915,
DNAJC1, PIP4K2A, PDSS1, SELENOOLP, ENSG00000279212, ABI1, MASTL, YME1L1, LRRC37A6P, RAB18, ODAD2, AL390866.1, WAC, ENSG00000254635, BAMBI, SVIL-AS1, LOC105376473, SVIL, MTPAP, ZEB1, ZEB1-AS1, ENSG00000286694, ENSG00000237797, ENSG00000289412, ARHGAP12,
KIF5B, EPC1, EPC1-AS1, ENSG00000233825, NRP1, PARD3, ENSG00000226386, CUL2, AL392046.1, FZD8, MIR4683, BMS1, RET, ENSG00000285712, ZNF487, ZNF239, ZNF485, CAP1P2, ENSG00000226808, LINC02658, AL137026.3, ZFAND4, WASHC2C, ENSG00000290460, NCOA4,
ERCC6, TIMM23B-AGAP6, TIMM23B, PARG, SGMS1, ENSG00000226200, CISD1, UBE2D1, BICC1, SLC16A9, CABCOCO1, ENSG00000233643, ARID5B, RTKN2, ADO, AC067751.1, JMJD1C, JMJD1C-AS1, REEP3, CTNNA3, AL133551.1, SIRT1, MYPN, HNRNPH3, PBLD,
RUFY2, SLC25A16, DDX50, DDX21, HK1, TACR2, FAM241B, MACROH2A2, AIFM2, SAR1A, EIF4EBP2, PALD1, SGPL1, ENSG00000289738, PCBD1, UNC5B, SLC29A3, LOC105378353, CHST3, ASCC1, ANAPC16, P4HA1, NUDT13, ECD, FAM149B1,
MRPS16, ENSG00000227540, PPP3CB, PPP3CB-AS1, USP54, AC073389.1, BMS1P4-AGAP5, GLUD1P3, BMS1P4, ENSG00000290737, SEC24C, LOC124902453, POFUT4, ENSG00000279689, ZSWIM8, NDST2, ENSG00000272916, PLAU, ADK, AP3M1, SAMD8, COMTD1, ZNF503, ZNF503-AS2, AC010997.3,
ENSG00000272692, AC010997.5, POLR3A, ZMIZ1, ZMIZ1-AS1, PPIF, AL512662.2, TMEM254, ENSG00000230091, ANXA11, ENSG00000226659, GHITM, AL844892.2, WAPL, WAPL-DT, BMPR1A, AC067750.1, RNU1-19P, SNCG, ADIRF, ENSG00000271880, ENSG00000272734, AL136982.7, MINPP1, MIR4678,
ENSG00000286445, PTEN, KLLN, MLDHR, ANKRD22, FAS, ACTA2, HTR7, PCGF5, HECTD2-AS1, FGFBP3, FGFBP3-AS1, ENSG00000252993, CPEB3, MARCHF5, IDE, EXOC6, CEP55, FFAR4, FRA10AC1, SLC35G1, NOC3L, TBC1D12, SORBS1, ALDH18A1,
BLNK, PIK3AP1, LCOR, SLIT1, FRAT1, RRP12, AL355490.2, ZFYVE27, PYROXD2, HPS1, HPS1-AS1, ENSG00000289758, GOT1, GOT1-DT, ENTPD7, AL133353.1, COX15, CUTC, ENSG00000285932, DNMBP-AS1, DNMBP, CHUK, ENSG00000227492, BLOC1S2, ENSG00000231188,
SCD, OLMALINC, ENSG00000289301, HIF1AN, SLF2, AL138762.1, MRPL43, TWNK, LZTS2, SFXN3, PDZD7, BTRC, FBXW4, AC010789.2, ARMH3, HPS6, LDB1, NOLC1, GBF1, FBXL15, C10orf95-AS1, ENSG00000272933, ENSG00000166272, BORCS7, ENSG00000270316,
AL358790.1, NT5C2, TAF5, PDCD11, ATP5MK, CALHM2, ENSG00000234699, NEURL1, AL121929.1, SH3PXD2A-AS1, STN1, SFR1, CFAP43, GSTO1, CFAP58, CFAP58-DT, XPNPEP1, ADD3, ADD3-AS1, MXI1, SMNDC1, DUSP5, LOC105378482, PDCD4, ENSG00000203497,
ADRA2A, ENSG00000288938, NHLRC2, DCLRE1A, ADRB1, TDRD1, VWA2, ENSG00000230165, ABLIM1, LOC101927692, SHTN1, AC023283.1, MIR3663HG, MIR3663, PDZD8, RAB11FIP2, CASC2, FAM204A, LINC00867, NANOS1, LINC03036, EIF3A, ENSG00000289126, SFXN4, RGS10,
MCMBP, ENSG00000226864, AL731566.3, TACC2, LHPP, FAM53B, ABRAXAS2, CTBP2, AL157888.1, EDRF1, EDRF1-DT, AL158835.2, DOCK1, MKI67, MGMT, TCERG1L, PPP2R2D, JAKMIP3, DPYSL4, ENSG00000235010, STK32C, LINC02870, ENSG00000226900, INPP5A, TUBGCP2,
ZNF511, ZNF511-PRAP1, PAOX, ENSG00000254536, MTG1, CYP2E1, BET1L, RIC8A, SIRT3, PSMD13, ENSG00000289568, PKP3, SIGIRR, ANO9, LOC124906938, DEAF1, TMEM80, GATD1, GATD1-DT, SLC25A22, PANO1, PIDD1, AP006621.1, CRACR2B, CD151,
CHID1, TOLLIP, TOLLIP-DT, AC051649.1, SLC67A1, CARS1, AC108448.3, OSBPL5, ZNF195, NUP98, PGAP2, RHOG, STIM1, STIM1-AS1, MIR4687, RRM1, TRIM21, ENSG00000291144, SMPD1, ARFIP2, TIMM10B, ENSG00000283977, RRP8, ILK, AC091564.2,
TAF10, MRPL17, PPFIBP2, SYT9-AS1, TRIM66, RPL27A, SNORA3A, DENND2B, AKIP1, TMEM9B, ENSG00000254860, AC079296.2, TMEM41B, IPO7, ZNF143, ZNF143-AS1, WEE1, ENSG00000289518, SWAP70, ENSG00000254554, ADM, CTR9, EIF4G2, LOC124902629, ENSG00000289919,
GALNT18-AS1, GALNT18, MIR6124, PARVA, BTBD10, AC021269.3, FAR1, ENSG00000254791, PSMA1, PDE3B, MIR6073, PIK3C2A, SERGEF, MRGPRX4, HPS5, GTF2H1, SPTY2D1, ZDHHC13, NAV2, ENSG00000270607, FANCF, CCDC34, LGR4, LGR4-AS1, LIN7C,
BDNF-AS, KIF18A, METTL15, ENSG00000271332, ARL14EP, ARL14EP-DT, DNAJC24, DCDC1, EIF3M, QSER1, TCP11L1, CSTF3, CSTF3-DT, HIPK3, FBXO3, LINC02722, CAPRIN1, LOC101929918, NAT10, ABTB2, CAT, PDHX, APIP, CD44, CD44-DT,
PRR5L, RAG1, TRAF6, ENSG00000280331, RPL18P8, AC021723.2, TTC17, AC087276.2, C11orf96, LINC02716, CRY2, PEX16, PHF21A, ENSG00000255007, CREB3L1, AMBRA1, ATG13, HARBI1, F2, CSTPP1, DDB2, NR1H3, ACP2, MADD, AGBL2,
FNBP4, NUP160, PTPRJ, FOLH1, CNOT12, AP000781.1, SSRP1, SLC43A1, TIMM10, ZDHHC5, OR9Q1, ZFP91, ENSG00000255073, FAM111B, ENSG00000289635, FAM111A, FAM111A-DT, LOC100422399, LOC102723575, OSBP, ENSG00000255139, PATL1, AP000640.1, STX3, MRPL16,
ZP1, PRPF19, ENSG00000257052, VPS37C, VWCE, TKFC, DDB1, TMEM216, CPSF7, SDHAF2, ENSG00000256591, SAXO4, SYT7, TMEM258, FEN1, MIR611, FADS2, FADS1, MIR1908, LINC02733, INCENP, AP002793.1, ENSG00000254454, AHNAK, AP001363.2,
TUT1, ENSG00000255508, LBHD1, UQCC3, BSCL2, ZBTB3, POLR2G, WDR74, SLC3A2, CHRM1-AS1, PLAAT3, ENSG00000270269, SPINDOC, MARK2, NAA40, MACROD1, STIP1, ENSG00000289486, ESRRA, PRDX5, TRMT112, RPS6KA4, SF1, ENSG00000269038, MAP4K2,
MEN1, CDC42BPG, ATG2A, PPP2R5B, SNX15, ENSG00000270775, CDCA5, ZFPL1, ZNHIT2, AP003068.3, LOC105369344, SLC25A45, FRMD8, ENSG00000290057, MALAT1, AP000769.2, LTBP3, EHBP1L1, ENSG00000289339, MAP3K11, PCNX3, RELA, RELA-DT, KAT5, OVOL1,
OVOL1-AS1, EFEMP2, CCDC85B, FOSL1, DRAP1, C11orf68, SART1, PACS1, AP006287.2, KLC2, LOC124902694, RIN1, B4GAT1, B4GAT1-DT, SLC29A2, DPP3, ENSG00000255517, ZDHHC24, ACTN3, RBM4B, SPTBN2, ENSG00000213409, RCE1, RHOD, KDM2A,
SSH3, CLCF1, ENSG00000256514, RAD9A, GPR152, CABP4, AIP, PITPNM1, CDK2AP2, ENSG00000289343, NUDT8, TBX10, ALDH3B2, UNC93B1, ALDH3B1, KMT5B, LRP5, TESMIN, AP003071.3, ENSG00000260877, LTO1, FADD, ACTE1P, NADSYN1, ALG1L9P,
CLPB, LINC01537, STARD10, RELT, FAM168A, RAB6A, AP002770.1, MRPL48, PAAF1, COA4, C2CD3, PPME1, SPCS2, XRRA1, NEU3, AP002815.1, SERPINH1, MAP6, MOGAT2, UVRAG, ENSG00000255507, THAP12, GVQW3, AP003119.1, TSKU,
TSKU-AS1, ACER3, MYO7A, RSF1, AAMDC, ALG8, KCTD21-AS1, FAM181B, RAB30, PCF11, ANKRD42, ANKRD42-DT, CCDC90B, ENSG00000255234, CREBZF, ENSG00000254699, EED, ENSG00000288809, HIKESHI, FZD4, FZD4-DT, CHORDC1, ENSG00000280367, SMCO4, CEP295,
VSTM5, PANX1, FUT4, AP000943.1, ENSG00000255666, AMOTL1, SRSF8, ENSG00000245552, FAM76B, CEP57, CNTN5, ARHGAP42, ARHGAP42-AS1, CEP126, BIRC3, BIRC2, ENSG00000288833, TMEM123, TMEM123-DT, MMP8, DCUN1D5, CASP4, CWF19L2, SLC35F2, CUL5,
AP003307.1, NPAT, C11orf65, ZC3H12C, COLCA1, SIK2, C11orf52, DIXDC1, PIH1D2, NKAPD1, PTS, AP003100.1, TTC12, TTC12-DT, TMPRSS5, ZBTB16, ENSG00000289230, REXO2, ZPR1, LNC-RHL1, PAFAH1B2, ENSG00000254678, SIDT2, PCSK7, RNF214,
MPZL3, UBE4A, ATP5MG, AP001267.1, ENSG00000285827, KMT2A, AP001267.2, ENSG00000255239, DDX6, AP004609.3, CENATAC, ENSG00000255121, HYOU1, VPS11, LOC124902769, DPAGT1, ENSG00000289124, C2CD2L, NLRX1, ENSG00000289553, NECTIN1, ENSG00000254854, TLCD5, ARHGEF12, TRPC6P5,
SORL1, SORL1-AS1, AP001977.1, ZNF202, ENSG00000290080, FYRD1, SPA17, SIAE, ENSG00000255045, ROBO4, CCDC15, CCDC15-DT, SLC37A2, TMEM218, ENSG00000289631, STT3A, ENSG00000149557, CHEK1, ENSG00000288907, PATE2, HYLS1, FOXRED1, SRPRA, TIRAP, ENSG00000257271,
ENSG00000255369, KCNJ5-AS1, ARHGAP32, APLP2, ST14, AP000911.1, VPS26B, NCAPD3, B3GAT1, B3GAT1-DT, B4GALNT3, NINJ2, NINJ2-AS1, WNK1, ERC1, AC004803.1, FBXL14, ADIPOR2, DCP1B, AC005342.1, AC005293.1, TEAD4, TSPAN9, RNU6-174P, TIGAR,
FERRY3, RAD51AP1, CD9, TNFRSF1A, SCNN1A, VAMP1, NOP2, CHD4, ENSG00000285238, COPS7A, AC125494.3, ENSG00000288814, MLF2, PTMS, P3H3, USP5, TPI1, LRRC23, ENSG00000111671, RPL13P5, ATN1, PTPN6, C1RL, C1RL-AS1, CLSTN3,
AC018653.3, SLC2A3, NECAP1, ENSG00000279865, M6PR, LINC02367, AC009533.3, AC009533.4, STYK1, PRR4, ENSG00000255790, RPL23AP66, BORCS5, LOH12CR2, DUSP16, RPL19P17, CDKN1B, DDX47, GPRC5D-AS1, RNU6-491P, H2AJ, ENSG00000289909, MGP, ERP27, DERA,
PLEKHA5, PYROXD1, RECQL, GOLT1B, LDHB, ENSG00000285854, CMAS, SOX5-AS1, DNAI7, ETFRF1, KRAS, BHLHE41, AC022509.3, ITPR2, INTS13, FGFR1OP2, STK38L, KLHL42, MANSC4, FAR2, ERGIC2, ENSG00000257599, IPO8, AC012673.1, ENSG00000233381,
ETFBKMT, AMN1, AMN1-AS1, FGD4, DNM1L, YARS2, AC087588.3, PKP2, ENSG00000274293, CPNE8, AC006197.2, GXYLT1, ZCRB1, PRICKLE1, TMEM117, PLEKHA8P1, ANO6, ENSG00000273015, SCAF11, ENSG00000289046, SLC38A2, SLC38A2-AS1, SLC38A4-AS1, LOC124902923, PCED1B,
AC008083.2, RAPGEF3, SLC48A1, AC004466.3, HDAC7, AC121338.1, VDR, AC121338.2, TMEM106C, ENSG00000279840, CACNB3, DDX23, ARF3, ENSG00000272822, LMBR1L, TUBA1B, ENSG00000291295, DNAJC22, SPATS2, MCRS1, NCKAP5L, BCDIN3D-AS1, SMARCD1, LIMA1, LETMD1,
DAZAP2, AC068987.2, TMDD1, NR4A1, EIF4B, TNS2, TNS2-AS1, SPRYD3, CSAD, ZNF740, SLC61A1, PFDN5, ENSG00000288663, MYG1, MYG1-AS1, AAAS, PCBP2, AC076968.1, HOXC12, HOXC9, HOXC5, MIR3198-2, PDE1B, TMT1B, GDF11,
MMP19, ERBB3, PA2G4, ZC3H10, RNF41, NABP2, ANKRD52, COQ10A, PAN2, STAT2, TIMELESS, SPRYD4, PTGES3, NEMP1, STAT6, SHMT2, AC137834.2, COXFA4L2, GLI1, DCTN2, PIP4K2C, OS9, AGAP2-AS1, TSPAN31, CDK4,
MARCHF9, CYP27B1, TSFM, ENSG00000257953, SLC16A7, MON2, PPM1H, RXYLT1, ENSG00000243024, RASSF3, RASSF3-AS1, TBC1D30, LEMD3, LOC124902953, TMBIM4, ENSG00000228144, HELB, SAXO6, RAP1B, ENSG00000289173, NUP107, LOC100507250, AC020656.2, YEATS4, FRS2,
RAB3IP, RAB3IP-DT, KCNMB4, PTPRB, ZFC3H1, THAP2, FAABTP, TBC1D15, LINC02882, ENSG00000257364, ATXN7L3B, AC025257.1, CAPS2, GLIPR1L2, KRR1, PHLDA1, ENSG00000257839, BBS10, ZDHHC17, E2F7, NAV3, ENSG00000258048, PAWR, PPP1R12A, PPP1R12A-AS1,
MIR618, ACSS3, PPFIA2, TMTC2, AC091214.1, RLIG1, KITLG, LOC105369885, AC024909.1, AC010201.3, AC010201.1, ENSG00000139323, GALNT4, POC1B-GALNT4, ENSG00000270344, LINC01619, BTG1, ENSG00000245904, EEA1, LOC105369908, ENSG00000257512, MRPL42, SOCS2, SOCS2-AS1, PLXNC1,
TMCC3, NDUFA12, METAP2, ELK3, NEDD1, LINC02453, SLC25A3, APAF1, ENSG00000257489, GOLGA2P5, SCYL2, DEPDC4, GNPTAB, WASHC3, HSP90B1, TTC41P, MIR3652, NFYB, NOPCHAP1, ALDH1L2, WASHC4, C12orf75, ENSG00000289387, NUAK1, TCP11L2,
POLR3B, PWP1, SART3, CORO1C, SSH1, SVOP, ENSG00000279630, USP30, ALKBH2, KCTD10, UBE3B, FAM222A, GLTP, AC007834.1, C12orf76, ATP2A2, VPS29, RAD9B, ENSG00000278993, PPP1CC, PHETA1, LINC02356, ERP29, TMEM116, TRAFD1,
OAS3, DDX54, RITA1, SDSL, LINC01234, TBX3, AC078880.4, ENSG00000257683, MAP1LC3B2, AC125603.3, SPRING1, RNFT2, ENSG00000290033, HRK, FBXW8, TESC, ENSG00000258285, FBXO21, WSB2, VSIG10, TAOK3, SUDS3, LOC124903031, PRKAB1, PRKAB1-AS1,
BICDL1, RAB35, RAB35-AS1, RNU4-2, NRAV, POP5, CABP1, CABP1-DT, MLEC, ACADS, SPPL3, P2RX7, P2RX4, ANAPC5, RNF34, KDM2B, ENSG00000286586, TMEM120B, PSMD9, ENSG00000256950, AC069503.4, CFAP251, BCL7A, DIABLO, VPS33A,
ENSG00000256861, CLIP1, ZCCHC8, AC127002.2, RSRC2, KNTC1, DENR, CCDC62, HIP1R, ENSG00000280138, ARL6IP4, PITPNM2, MPHOSPH9, MTRFR, CDK2AP1, SBNO1, SBNO1-AS1, MIR8072, RILPL2, SNRNP35, GTF2H3, EIF2B1, ATP6V0A2, CCDC92, ZNF664,
ENSG00000274874, ENSG00000178882, LOC105370047, NCOR2, UBC, MIR5188, BRI3BP, AACS, LINC00939, LINC02826, SLC15A4, RAN, PUS1, ENSG00000255992, EP400, AC138466.1, LINC02361, AC148477.4, ENSG00000279704, FBRSL1, PXMP2, POLE, ENSG00000256632, ZNF605, LOC124903064,
ZNF84, ZNF84-DT, ZNF140, ZNF268, TPTE2-AS1, MPHOSPH8, CRYL1, IL17D, AL161772.1, EEF1AKMT1, SAP18, LOC124900339, SKA3, MRPL57, MIPEPP3, LOC101928764, FGF9, ENSG00000289860, SACS, TNFRSF19, MIPEP, PCOTH, SPATA13, MTMR6, NUP58,
AL590787.1, SHISA2, RNF6, AL138966.2, CDK8, USP12, GTF3A, MTIF3, ENSG00000289827, LNX2, ENSG00000186184, CDX2, ENSG00000261485, UBL3, ENSG00000225039, UBE2L5, USPL1, HMGB1, HSPH1, B3GLCT, FRY, BRCA2, ZAR1L, PDS5B, ENSG00000288767,
RFC3, NBEA, DCLK1, SMAD9, ALG5, SUPT20H, UFM1, LINC00571, PROSER1, NHLRC3, LHFPL6, COG6, FOXO1, SLC25A15, WBP4, MTRF1, NAA16, RGCC, VWA8, VWA8-AS1, DGKH, AKAP11, ENOX1, AL162713.2, AL512506.1,
ENSG00000230731, ENSG00000289852, NUFIP1, GPALPP1, AL138963.4, SIAH3, ZC3H13, CPB2-AS1, LCP1, LRCH1, SUCLA2, NUDT15, MED4, ITM2B, RB1, LPAR6, RCBTB2, AL157813.1, ENSG00000287599, ENSG00000289900, FNDC3A, AL161421.1, CAB39L, SETDB2, PHF11,
RCBTB1, KPNA3, AL136301.1, DLEU2, AL137060.3, RNASEH2B, ENSG00000233672, INTS6-AS1, INTS6, RPS4XP16, DHRS12, ENSG00000231856, ATP7B, ALG11, NEK5, LOC101929657, NEK3, THSD1, ENSG00000290856, ENSG00000250299, ENSG00000273784, SUGT1, SUGT1-DT, DIAPH3, TDRD3,
PCDH20, DACH1, BORA, MZT1, KLF12, SSR1P2, TBC1D4, LMO7, LMO7-AS1, KCTD12, OBI1, RBM26, RBM26-AS1, LOC105370315, GPC6, AL354811.1, ENSG00000289878, ABCC4, CLDN10, DNAJC3, DNAJC3-DT, UGGT2, ENSG00000286334, RAP2A, AL442067.3,
IPO5, AL161896.1, DOCK9, UBAC2, UBAC2-AS1, TM9SF2, ENSG00000280734, ENSG00000203441, ZIC2, AL355338.1, GGACT, TMTC4, ENSG00000289594, TPP2, POGLUT2, LINC00460, EFNB2, ARGLU1, ENSG00000272274, AL163534.1, AL162497.1, IRS2, COL4A2-AS1, RAB20, NAXD,
NAXD-AS1, PRECSIT, ANKRD10, AL442128.2, AL139384.2, ATP11A, ENSG00000274922, MCF2L, ENSG00000235280, ENSG00000289354, PCID2, CUL4A, LAMP1, GRTP1, DCUN1D2, SLC9D1, UPF3A, OR11G1P, METTL17, HNRNPC, CHD8, TOX4, RAB2B, METTL3, TRAV3,
TRAJ4, TRAJ3, DAD1, MRPL52, LRP10, HAUS4, MIR4707, AJUBA, ENSG00000258457, ENSG00000259132, SLC7A8, HOMEZ, BCL2L2, BCL2L2-PABPN1, THTPA, AP1G2, CARMIL3, PCK2, FITM1, EMC9, RNF31, PSME2, ENSG00000259529, TM9SF1, ENSG00000288820,
CHMP4A, ENSG00000254692, RABGGTA, AL096870.6, AL096870.8, DHRS1, NOP9, CIDEB, LTB4R, LTB4R2, NFATC4, SDR39U1, ENSG00000258744, PRKD1, G2E3, SCFD1, COCH, AP4S1, STRN3, HECTD1, HEATR5A, HEATR5A-DT, DTD2, ENSG00000203546, EGLN3,
EAPP, SNX6, BAZ1A, BAZ1A-AS1, SRP54, ENSG00000258704, ENSG00000151327, PSMA6, NFKBIA, NKX2-1, ENSG00000257520, PAX9, ENSG00000289903, SEC23A, SEC23A-AS1, TRAPPC6B, PNN, PNN-AS1, MIA2, MIA2-AS1, FBXO33, LOC105370460, DORIP1, ENSG00000258633, KLHL28,
TOGARAM1, FKBP3, FANCM, MIS18BP1, LRR1, RPS29, RPL36AL, MGAT2, KLHDC1, RN7SL2, AL627171.1, ENSG00000282885, ARF6, VCPKMT, L2HGDH, DMAC2L, MAP4K5, ATL1, NIN, PYGL, TMX1, FRMD6, ENSG00000258537, PSMC6, GNPNAT1,
GNPNAT1-DT, ENSG00000258802, FERMT2, AL352979.4, CNIH1, SAMD4A, GCH1, SOCS4, WDHD1, MAPK1IP1L, KTN1, KTN1-AS1, SLC35F4, TOMM20L, ENSG00000258658, DAAM1, JKAMP, L3HYPDH, SIX1, SIX4, TRMT5, SLC38A6, PRKCH, HIF1A, ENSG00000258777,
PPP2R5E, ENSG00000261242, WDR89, LOC105370532, SYNE2, ESR2, AL161756.1, MTHFD1, ENSG00000234911, ZBTB25, ZBTB1, PLEKHG3, ENSG00000289290, MAX, MIR4708, FUT8, ENSG00000276116, PALS1, ATP6V1D, EIF2S1, PLEK2, TMEM229B, PLEKHH1, PIGH, VTI1B,
ZFYVE26, RAD51B, AL133313.1, ACTN1-DT, AL391262.1, EXD2, PLEKHD1, AL157996.2, SUSD6, SRSF5, COX16, MED6, TTC9, TTC9-DT, ENSG00000259115, MAP3K9, MAP3K9-DT, PCNX1, AC004817.3, SIPA1L1, DCAF4, RBM25, PSEN1, AC005280.2, ENSG00000285006,
ACOT4, ENSG00000288797, ACOT6, MIR4505, MIDEAS, MIDEAS-AS1, PTGR2, ENSG00000258653, ZNF410, COQ6, FAM161B, ABCD4, FCF1, AREL1, YLPM1, DLST, RPS6KL1, MLH3, ACYP1, ZC2HC1C, NEK9, AL049780.2, TMED10, AL691403.2, ENSG00000259687,
FLVCR2, TTLL5, ERG28, TGFB3, GPATCH2L, AC016526.4, VASH1, ENSG00000258569, ANGEL1, ENSG00000289347, LINC02289, CIPC, ENSG00000259164, POMT2, GSTZ1, AHSA1, VIPAS39, ISM2, SPTLC2, SNW1, SLIRP-OT1, ADCK1, NRXN3, SEL1L, AL049775.2,
AL049775.3, ZC3H14, EFCAB11, ENSG00000259053, TDP1, PSMC1, ENSG00000275198, CALM1, CCDC88C, PPP4R3A, AL133240.1, GOLGA5, LYSET, MOAP1, ENSG00000259066, AL049839.3, TUNAR, ENSG00000258793, ATG2B, GSKIP, PAPOLA, ENSG00000260806, CCNK, SETD3, AL160313.1,
HHIPL1, MIR151B, ENSG00000258982, SLC25A29, WARS1, WDR25, BEGAIN, SNORD114-28, SNORD114-27, ENSG00000258404, LINC00239, PPP2R5C, ENSG00000259088, DYNC1H1, MOK, ZNF839, CINP, TECPR2, ENSG00000289862, TRAF3, EIF5, ENSG00000291313, MARK3, CKB, TRMT61A,
ENSG00000260285, BAG5, COA8, ENSG00000256500, KLC1, AL049840.4, XRCC3, PPP1R13B, PPP1R13B-DT, AL132712.1, ATP5MJ, MIR203A, MIR203B, KIF26A, ENSG00000289840, AL583722.2, AKT1, ZBTB42, CEP170B, PACS2, BRF1, TEX22, TEDC1, NIPA2, AC090983.1,
GABRB3, APBA2, MTMR10, ENSG00000259720, LINC02352, FMN1, GOLGA8B, AQR, DPH6, DPH6-DT, TSLIG3B, LOC105370777, FSIP1, LOC105370941, ENSG00000259580, SRP14, SRP14-DT, ANKRD63, PHGR1, DISP2, ENSG00000289148, IVD, CHST14, RPUSD2, GCHFR,
DNAJC17, ZFYVE19, SPINT1, SPINT1-AS1, EXD1, CHP1, OIP5-AS1, NDUFAF1, RPAP1, MGA, EHD4, PLA2G4E-AS1, PLA2G4F, VPS39, ENSG00000261002, TMEM87A, GANC, ZNF106, SNAP23, ENSG00000260282, CCNDBP1, AC068724.1, LOC124903478, MAPDA, LCMT2,
TP53BP1, MAP1A, ENSG00000262560, SERINC4, HYPK, MFAP1, WDR76, GOLM2, ENSG00000289277, CTDSPL2, ENSG00000259595, EIF3J, SORD, AC051619.6, AC051619.7, SLC28A2-AS1, AC051619.11, AFG2B, AC090527.3, SQOR, SLC12A1, MYEF2, CTXN2, ENSG00000259235, DUT,
DUT-AS1, SECISBP2L, DTWD1, FAM227B, SLC27A2, TMOD3, RNU6-90P, MYO5C, ATOSA, ENSG00000287500, RSL24D1, RAB27A, CCPG1, PIERCE2, RFX7, LINC03065, TCF12, ENSG00000285253, TCF12-DT, POLR2M, AC018904.2, ADAM10, ENSG00000286897, RNF111, MIR2116,
MYO1E, FAM81A, ENSG00000273721, RORA, AC009560.1, VPS13C, ENSG00000259251, TLN2, AC103740.2, LACTB, APH1B, AC007950.2, USP3, USP3-AS1, SNX1, TRIP4, ZNF609, PARP16, RNU5A-1, RNU5B-1, RAB11A, DIS3L, DIS3L-AS1, TIPIN, SNAPC5,
MIR4512, ZWILCH, RPL4, SMAD6, AC013564.1, SMAD3, ENSG00000259347, MAP2K5, MAP2K5-DT, ITGA11, ENSG00000259286, EWSAT1, GLCE, PAQR5-DT, KIF23, KIF23-AS1, RPLP1, THSD4, CT62, ENSG00000260173, HEXA, HEXA-AS1, ENSG00000260729, BBS4, HIGD2B,
ADPGK, ADPGK-AS1, NEO1, CD276, LOXL1-AS1, PML, LOC124903523, STRA6, AC090826.2, ENSG00000275527, EDC3, CSK, MIR4513, LMAN1L, ULK3, SCAMP2, FAM219B, COX5A, PPCDC, PRMT2IP, COMMD4, SIN3A, PTPN9, IMP3, AC105020.6,
SNX33, FBXO22, ETFA, ISL2, ENSG00000278991, PEAK1, LINGO1, AC104758.2, TBC1D2B, SH2D7, IDH3A, SKIC8, AC090607.5, IREB2, CHRNA5, MORF4L1, TMED3, MTHFS, AC015871.7, FAH, ENSG00000270919, MIR5572, ABHD17C, MESD, LOC128071545,
EFL1, SAXO2, RPS17, ENSG00000278013, ENSG00000284803, ENSG00000228141, WHAMM, ENSG00000260608, ADAMTSL3, ENSG00000176700, ENSG00000291159, ENSG00000254779, LOC105370947, SEC11A, ZNF592, LOC124900361, PDE8A, DET1, ENSG00000173867, AEN, ABHD2, AC013565.3, ENSG00000259699, FANCI, ENSG00000279708,
LOC105371031, KIF7, AP3S2, ZNF774, IQGAP1, BLM, CRTC3-AS1, FURIN, MAN2A2, UNC45A, HDDC3, VPS33B, VPS33B-DT, AC068831.6, ENSG00000284946, FAM174B, ENSG00000272888, ENSG00000289200, ENSG00000258754, ENSG00000258785, MCTP2, NR2F2, MIR1469, ARRDC4, LINC02251,
LUNAR1, TTC23, LRRC28, LYSMD4, ALDH1A3, LRRK1, ALDH1A3-AS1, CHSY1, SELENOS, TARS3, POLR3K, SNRNP25, RHBDF1, LUC7L, ENSG00000286901, AXIN1, MRPL28, PIGQ, ENSG00000282907, METTL26, MCRIP2, WDR90, ENSG00000228201, STUB1, STUB1-DT,
HAGHL, CCDC78, CIAO3, LMF1, AC009041.1, SSTR5, SSTR5-AS1, TSR3, GNPTG, UNKL, UQCC4, IFT140, CRAMP1, JPT2, NUBP2, SPSB3, MSRB1, GFER, ZNF598, MIR1225, PKD1-AS1, MIR6511B1, RAB26, MLST8, E4F1,
ABCA3, ABCA17P, TEDC2, ENSG00000260874, TBC1D24, ATP6V0C, ENSG00000259784, ENSG00000215154, LOC652276, PRSS27, SRRM2, SRRM2-AS1, ZG16B, PRSS22, AC003965.2, BICDL2, MMP25, LOC124900372, LOC124903629, ZNF205, ZNF213, ZNF213-AS1, AC108134.2, AJ003147.1, OR1F1,
ZNF200, LINC00921, ENSG00000290183, AC025283.2, ZNF174, ZSCAN32, LOC105371062, TFAP4, ENSG00000288935, UBALD1, NUDT16L1, DNAAF8, ANKS3, SMIM22, AC020663.2, ENSG00000285952, ALG1, NAGPA, ABAT, ENSG00000140650, TMEM186, CARHSP1, CARHSP1-DT, USP7-AS1, USP7,
AC087190.2, ATF7IP2, NUBP1, ENSG00000289073, CLEC16A, RMI2, LOC105371083, LITAF, TXNDC11, ENSG00000262420, RSL1D1, ENSG00000263307, SNX29, NPIPB2, CPPED1, SHISA9, MIR365A, BFAR, RRN3, ENSG00000260735, NDE1, MARF1, MIR484, RPS15A, TMC7,
COQ7, COQ7-DT, SYT17, TMC5, AC130456.4, CCP110, GPRC5B, LYRM1, DCUN1D3, ABCA15P, ENSG00000283421, AC005632.3, ENSG00000260395, MOSMO, AC092119.3, POLR3E, CDR2, CDR2-DT, USP31, SCNN1G, COG7, LOC124903667, UBFD1, EARS2, TNRC6A,
LINC02175, NSMCE1, NSMCE1-DT, IL4R, AC106739.1, KATNIP, GTF3C1, SBK1, LOC124903670, ATXN2L, AC145285.3, AC145285.6, NFATC2IP, SPNS1, ENSG00000261067, ENSG00000284685, MAZ, AC009133.4, AC009133.2, ENSG00000280607, SEZ6L2, ASPHD1, PPP4C, ZNF48, ZNF771,
ZNF768, ENSG00000278922, ZNF747, ZNF747-DT, ENSG00000261459, ZNF688, AC002310.2, ZNF785, AC093249.2, ZNF689, ENSG00000289491, ENSG00000260678, ENSG00000261680, SRCAP, SRCAP-AS1, PHKG2, RNF40, CFAP119, ZNF629, BCL7C, MIR762, AC135048.2, ORAI3, ENSG00000261487, SETD1A,
AC135048.3, STX4, BCKDK, KAT8, AC135050.5, ARMC5, AC026471.1, RUSF1, RUSF1-DT, AC074050.2, CLUHP3, LOC100421259, SHCBP1, DNAJA2, DNAJA2-DT, NETO2, PHKB, ITFG1, ABCC12, ABCC11, SIAH1, LOC105371240, ZNF423, CNEP1R1, TENT4B,
BRD7, AC007493.2, SALL1, LOC105371256, CHD9, MPHOSPH10P1, ENSG00000261804, RBL2, AKTIP, AC018553.2, IRX3, AC007491.1, ENSG00000245694, ENSG00000289307, IRX5, OGFOD1, NUDT21, BBS2, MT2A, HERPUD1, RSPRY1, PSME3IP1, ARL2BP, CIAPIN1, COQ9
